Organism: Caenorhabditis elegans
Source: Alliance of Genome Resources disease annotations
Evidence codes: IEA electronic annotation

Associated genes (64):
- ahr-1 (Aryl hydrocarbon receptor protein 1): marker via orthology, IEA based on Ahr (Rno)
- apl-1 (Amyloid-beta-like protein): marker via orthology, IEA based on App (Rno) | implicated via orthology, IEA based on APP (Hsa)
- cat-2 (Biopterin-dependent aromatic amino acid hydroxylase family profile domain-containing protein;Tyrosine 3-monooxygenase): marker via orthology, IEA based on Th (Rno)
- ced-3 (Cell death protein 3 subunit p17): marker via orthology, IEA based on Casp3 (Rno), Casp8 (Rno); IEA based on Casp8 (Rno)
- clp-1 (Calpain clp-1): marker via orthology, IEA based on Capn1 (Rno), Capn2 (Rno)
- clp-3 (Calpain catalytic domain-containing protein): marker via orthology, IEA based on Capn1 (Rno), Capn2 (Rno)
- clp-4 (Calpain clp-4): marker via orthology, IEA based on Capn1 (Rno), Capn2 (Rno)
- clp-6 (Calpain catalytic domain-containing protein): marker via orthology, IEA based on Capn1 (Rno), Capn2 (Rno)
- clp-7 (Calpain catalytic domain-containing protein): marker via orthology, IEA based on Capn1 (Rno), Capn2 (Rno)
- cnb-1 (EF-hand domain-containing protein;Protein phosphatase 2B regulatory subunit cnb-1): marker via orthology, IEA based on Ppp3r1 (Rno), Ppp3r2 (Rno)
- csp-3 (Non-catalytic caspase homolog csp-3): marker via orthology, IEA based on Casp8 (Rno)
- cwn-1 (Protein Wnt-1): marker via orthology, IEA based on Wnt3a (Rno)
- cyp-14A1 (CYtochrome P450 family): marker via orthology, IEA based on Cyp2d4 (Rno)
- cyp-14A2 (CYtochrome P450 family): marker via orthology, IEA based on Cyp2d4 (Rno)
- cyp-14A3 (CYtochrome P450 family): marker via orthology, IEA based on Cyp2d4 (Rno)
- cyp-14A4 (CYtochrome P450 family): marker via orthology, IEA based on Cyp2d4 (Rno)
- cyp-14A5 (CYtochrome P450 family): marker via orthology, IEA based on Cyp2d4 (Rno)
- cyp-23A1 (CYtochrome P450 family): marker via orthology, IEA based on Cyp2d4 (Rno)
- cyp-33D1 (CYtochrome P450 family): marker via orthology, IEA based on Cyp2d4 (Rno)
- cyp-33D3 (CYtochrome P450 family): marker via orthology, IEA based on Cyp2d4 (Rno)
- cyp-34A1 (CYtochrome P450 family): marker via orthology, IEA based on Cyp2d4 (Rno)
- cyp-34A10 (CYtochrome P450 family): marker via orthology, IEA based on Cyp2d4 (Rno)
- cyp-34A2 (CYtochrome P450 family): marker via orthology, IEA based on Cyp2d4 (Rno)
- cyp-34A5 (CYtochrome P450 family): marker via orthology, IEA based on Cyp2d4 (Rno)
- cyp-34A6 (CYtochrome P450 family): marker via orthology, IEA based on Cyp2d4 (Rno)
- cyp-34A7 (CYtochrome P450 family): marker via orthology, IEA based on Cyp2d4 (Rno)
- cyp-34A8 (CYtochrome P450 family): marker via orthology, IEA based on Cyp2d4 (Rno)
- cyp-34A9 (CYtochrome P450 family): marker via orthology, IEA based on Cyp2d4 (Rno)
- cyp-35A1 (CYtochrome P450 family): marker via orthology, IEA based on Cyp2d4 (Rno)
- cyp-35A2 (CYtochrome P450 family): marker via orthology, IEA based on Cyp2d4 (Rno)
- cyp-35A3 (CYtochrome P450 family): marker via orthology, IEA based on Cyp2d4 (Rno)
- cyp-35A4 (CYtochrome P450 family): marker via orthology, IEA based on Cyp2d4 (Rno)
- cyp-35A5 (CYtochrome P450 family): marker via orthology, IEA based on Cyp2d4 (Rno)
- cyp-35B1 (CYtochrome P450 family): marker via orthology, IEA based on Cyp2d4 (Rno)
- cyp-35B2 (CYtochrome P450 family): marker via orthology, IEA based on Cyp2d4 (Rno)
- cyp-35B3 (CYtochrome P450 family): marker via orthology, IEA based on Cyp2d4 (Rno)
- cyp-35C1 (CYtochrome P450 family): marker via orthology, IEA based on Cyp2d4 (Rno)
- cyp-35D1 (putative cytochrome P450 cyp-35D1): marker via orthology, IEA based on Cyp2d4 (Rno)
- cyp-36A1 (putative cytochrome P450 CYP36A1): marker via orthology, IEA based on Cyp2d4 (Rno)
- dach-1 (CYtochrome P450 family): marker via orthology, IEA based on Cyp2d4 (Rno)
- daf-9 (3-ketosteroid oxygenase;Cytochrome P450): marker via orthology, IEA based on Cyp2d4 (Rno)
- dop-1 (Dopamine receptor 1): marker via orthology, IEA based on Drd1 (Rno)
- dop-2 (Dopamine receptor 2): marker via orthology, IEA based on Drd2 (Rno), Drd3 (Rno)
- fubl-1 (K Homology domain-containing protein): marker via orthology, IEA based on Fubp1 (Rno)
- fubl-2 (K Homology domain-containing protein): marker via orthology, IEA based on Fubp1 (Rno)
- fubl-3 (K Homology domain-containing protein): marker via orthology, IEA based on Fubp1 (Rno)
- fubl-4 (K Homology domain-containing protein): marker via orthology, IEA based on Fubp1 (Rno)
- glr-1 (Glutamate receptor 1): marker via orthology, IEA based on Gria1 (Rno)
- glr-2 (Glutamate receptor 2): marker via orthology, IEA based on Gria1 (Rno)
- glr-3 (Glutamate receptor ionotropic, kainate glr-3): marker via orthology, IEA based on Gria1 (Rno)
- gsa-1 (Guanine nucleotide-binding protein G(s) subunit alpha): marker via orthology, IEA based on Gnal (Rno)
- hmp-2 (Armadillo/beta-catenin-like repeat protein;Beta-catenin-like protein hmp-2): marker via orthology, IEA based on Ctnnb1 (Rno)
- hsp-90 (Heat shock protein 90): marker via orthology, IEA based on Hsp90aa1 (Rno)
- lmp-1 (LAMP family protein lmp-1): marker via orthology, IEA based on Lamp2 (Rno)
- lmp-2 (Lysosome-associated membrane glycoprotein 5): marker via orthology, IEA based on Lamp2 (Rno)
- pde-5 (putative 3',5'-cyclic phosphodiesterase pde-5): marker via orthology, IEA based on Pde10a (Rno)
- ptl-1 (Microtubule-associated protein): implicated via orthology, IEA based on Mapt (Rno)
- R02F2.1 (Cyclin-like domain-containing protein): marker via orthology, IEA based on Ccng1 (Rno)
- skn-1 (BZIP domain-containing protein;Protein skinhead-1): marker via orthology, IEA based on Nfe2l2 (Rno)
- sknr-1 (BZIP domain-containing protein): marker via orthology, IEA based on Nfe2l2 (Rno)
- sox-2 (HMG box domain-containing protein;Transcription factor sox-2): marker via orthology, IEA based on Sox2 (Rno)
- sup-17 (Disintegrin and metalloproteinase domain-containing protein 10 homolog): marker via orthology, IEA based on Adam10 (Rno)
- tph-1 (Biopterin-dependent aromatic amino acid hydroxylase family profile domain-containing protein): marker via orthology, IEA based on Tph2 (Rno)
- zmp-5 (Peptidase metallopeptidase domain-containing protein): marker via orthology, IEA based on Mmp2 (Rno)

Disease: traumatic brain injury
A brain disease that is characterized by brain dysfunction caused by an outside force, usually a violent blow to the head.
Identifier: DOID:0081292
Synonyms: Brain Trauma; brain traumas; TBI (Traumatic Brain Injury); Traumatic Brain Injuries; Traumatic Encephalopathies; traumatic encephalopathy
Parent terms: is a Brain Injuries
